Organism: Homo sapiens
Source: ChEA3, Enrichr query co-occurrence library
Content: the 300 genes that most often appear with the factor in gene lists submitted for enrichment analysis

Co-occurring genes (299):
AURKB, BHLHE40, HOOK2, EGR1, ITM2C, LRIG1, CXCL10, FANCA, TINAGL1, FOS, CXCR4, ATF3, HOOK1, PXDN, DDIT4, NCOA3, CELSR1, PTP4A3, MRTFA, MT2A, MELTF, SMIM29, CSTB, GADD45B, PLPPR3,
GDF15, PKN1, CACNA1A, DLEC1, DUSP2, ISG20, CDKN1A, DUSP5, HHAT, CRIP2, PRNP, DUSP6, PHLDA1, LOXL2, PMEPA1, HECA, TNFAIP3, BIRC3, SGK1, CHEK2, JUN, LONP1, RGS16, VSIG2, MLF2,
COLEC11, ADGRG1, NFKB2, ADM, CCND1, FOSB, TGFBI, EGR2, SERPINB8, CXXC1, SOX4, ZFP36, JUNB, SOCS3, DPYSL2, IER3, NR4A1, EGR3, SLC2A3, NR4A2, ENO2, CEBPB, OASL, EGLN3, NDRG1,
KLF2, PIK3IP1, THBS1, PRDM1, GATD3, SLC16A3, C3, ETS1, CKB, GADD45G, GPAT3, LGALS12, DUSP12, VEGFA, RUNX3, TNFAIP2, TRIB1, BCL3, FOSL2, IRF7, SLC7A5, ISG15, JUND, ADAM8, ABCB1,
SERPINE2, KCNN4, DDR2, PGF, ID1, DUSP4, LGALSL, PRKCSH, IFIT2, LEF1, HMOX1, PCDHB16, PPP1R15A, CHD6, ICAM1, PDPK1, TOX2, GEM, KLF4, RGS2, TRAF1, NFKBIA, SERPINE1, IFITM1, SLC7A11,
NR4A3, DHRS3, ANGPTL4, ADRB2, EPHB2, FSCN1, ANK1, IL7R, BCL6, RAP1GAP, PLAUR, TXNIP, AUTS2, LPAR2, CEBPD, PLK3, INSIG1, RELB, COTL1, COL1A1, KLF6, CD83, HYAL1, ID3, CXCL2,
XK, UPP1, LY6E, IFIT3, PFKFB3, IL1B, GBP2, CADPS2, FCHO1, NEURL1, DNPEP, MAFB, CD44, PRSS23, LGALS3BP, TCF7L2, RGCC, SLCO4A1, ZC3H12A, NAPSA, RORA, MAFF, ABCA1, MYB, BCL11B,
IGFBP2, RGS18, GATA3, SPHK1, MYBL2, SGK3, TGFBR3, FGFR1, TLE2, BCL11A, SOX9, CLU, CENPF, MMP9, CORO2A, FZD9, CAPG, IFITM3, NT5E, PIM2, CCL5, RSAD2, SDC4, CA2, TCF7,
EFHD2, HSPB1, IGFBP3, BTG2, STAT4, FN1, HIVEP3, CSRNP1, IRF1, CTDSP2, IGFBP4, TNFRSF25, MYC, G0S2, MKI67, PTGER4, PTGS2, LAMC2, CNRIP1, SOAT2, PMAIP1, KIF21B, CPNE1, ABLIM1, ARL4C,
CPA4, S100A10, ITGA6, CILP2, LDLR, LGALS13, LPL, ADGRE5, TIMP1, FBXO32, TNF, LCK, COL4A2, SORL1, PLXDC1, ITPR3, EFNA2, OSBPL3, CD82, TENT5C, ADGRL1, DTX4, CCL20, ATP2B4, RALGDS,
FABP5P1, MARCKSL1, GFPT2, RGS1, LPAR1, MICALL2, ARID5B, NRG1, SOCS2, FADS1, TRIB2, VCAN, CXCL8, RASGRP2, LAMB3, CNTN1, CFD, BASP1, LGALS1, EEIG1, PTGDS, FXYD5, FXYD6, ADAM19, TSC22D1,
CHST15, ID2, FLNB, SPINT2, PTTG1, SMAD7, TRAF3, PRKCZ, SMAD3, SYNE1, FYN, OSER1, EDN1, AHNAK, STAT1, COL5A1, TNFSF10, SPRY1, CDKN1C, KRT18, NABP1, BMF, S100A4, GMIP

Transcription factor: PBX4 (PBX homeobox 4)
